fubp1
Homo sapiens, Harmonizome dataset GeneRIF Biological Term Annotations

far upstream element (FUSE) binding protein 1. The protein encoded by this gene is a single stranded DNA-binding protein that binds to multiple DNA elements, including the far upstream element (FUSE) located upstream of c-myc. Binding to FUSE occurs on the non-coding strand, and is important to the regulation of c-myc in undifferentiated cells. This protein contains three domains, an amphipathic helix N-terminal domain, a DNA-binding central domain, and a C-terminal transactivation domain that contains three tyrosine-rich motifs. The N-terminal domain is thought to repress the activity of the C-terminal domain. This protein is also thought to bind RNA, and contains 3'-5' helicase activity with in vitro activity on both DNA-DNA and RNA-RNA duplexes. Aberrant expression of this gene has been found in malignant tissues, and this gene is important to neural system and lung development. Binding of this protein to viral RNA is thought to play a role in several viral diseases, including hepatitis C and hand, foot and mouth disease. Alternative splicing results in multiple transcript variants. [provided by RefSeq, Dec 2014] (NCBI Entrez Gene Database, 8880)

Set type: biological term
Association: gene-biological term associations from literature-supported statements describing functions of genes
Measurement: association by literature curation

Genes (4):
CIC, CUL9, FUBP1, MDM2
